Disease: Congenital hypoplasia of thymus
Species: Homo sapiens
Database: DisGeNET, all sources
UMLS: C0685891
Class: Congenital Abnormality

Score 0.1 to 0.3 (28):
TBX1, IL2RG, AK2, ARVCF, ATM, COMT, GP1BB, PEX5, RAG1, RAG2, RORC, RREB1, SKIC2, TCOF1, HIRA, UFD1, WAS, WIPF1, TP63, POLR1C, SEC24C, SKIC3, POLR1D, TTC7A, DCLRE1C,
NEK9, G6PC3, JMJD1C

Score below 0.1, mostly text-mined (6):
FOXN1 DGCR2 TNF CELF2 FBXO7 FOXI3
